Organism: Homo sapiens
Source: Enrichr library Rummagene kinases
Set type: gene sets mined from supplementary tables of open-access papers
Resource: https://rummagene.com/

Genes (234):
ABRAXAS1, ACTL6A, ALKBH2, ALKBH3, AP5Z1, APEX2, ATM, ATRX, AUNIP, AXIN2, BACH1, BARD1, BCCIP, BLM, BRCA1, BRCA2, BRCC3, BRIP1, BTG2, CBS, CBX8, CCNH, CDC14B, CDC14C, CDC45,
CDC7, CDCA5, CDK1, CDK2, CDKN2D, CEBPG, CHAF1A, CHAF1B, CHEK1, CHEK2, CLSPN, COPS6, COPS7B, COPS8, CRY2, CYREN, DCLRE1B, DCTPP1, DDX1, DDX11, DDX11L8, DDX12P, DEK, DNA2, DTL,
EME1, EPC2, ERCC2, ERCC5, ERCC6, ESCO2, ETAA1, EXO1, FAAP100, FAAP24, FAM168A, FANCA, FANCB, FANCD2, FANCE, FANCG, FANCI, FANCL, FEN1, FIGNL1, FOXM1, FZR1, GINS2, GINS4, GPS1,
GTF2H2, GTF2H2C, GTF2H2C_2, GTF2H3, GTF2H4, H2AX, HELQ, HMGA1, HMGB1, HMGB2, HSF1, HSPA1A, INO80, ISG15, ISY1, ISY1-RAB43, KDM1A, KIF22, LIG1, LIG3, MAD2L2, MARF1, MCM8, MCRS1, MEIOC,
MEN1, MLH1, MLH3, MMS22L, MORF4L2, MRNIP, MSH2, MSH3, MSH6, MTA1, MUS81, NABP2, NEIL1, NEIL3, NONO, NOP53, NSD2, NUDT1, OTUB1, PAGR1, PARP1, PARP2, PARP4, PARPBP, PAXIP1,
PCLAF, PCNA, PIAS4, PIF1, POLA1, POLD1, POLD2, POLD3, POLE, POLE2, POLH, POLI, POLK, POLQ, POLR2E, POLR2I, POLR2J, POLR2J2, POLR2J3, PPP4C, PRKDC, PRMT6, PRPF19, PSMD14, PTTG1,
PTTG2, PTTG3P, RAD17, RAD18, RAD23A, RAD23B, RAD50, RAD51, RAD51AP1, RAD51C, RAD54B, RAD54L, RAD9A, RBM14, RBM14-RBM4, RBM17, RCHY1, RECQL4, REV1, REV3L, RFC1, RFC2, RFC3, RFC4, RFC5,
RFWD3, RHNO1, RMI2, RNASEH2A, RPA1, RPAIN, RRM2B, RUVBL1, RUVBL2, SEM1, SETD2, SETMAR, SETX, SIRT1, SIRT6, SLF2, SLX4, SMARCAL1, SMC1A, SMC2, SMCHD1, SPIRE1, SPRTN, SSRP1, SUV39H1,
SWI5, TAOK3, TDP1, TENT4A, TERF2IP, TFPT, TICRR, TIMELESS, TONSL, TOP2B, TOP3A, TOPBP1, TRIM28, TRIP13, TRRAP, TTC5, UBE2B, UBE2L6, UBE2T, UBE2V2, UFD1, UHRF1, UNG, USP10, USP47,
WDHD1, WDR48, WRAP53, WRNIP1, XPA, XRCC2, XRCC3, ZBTB1, ZSWIM7

Gene list: PMC7821388-DataSheet 3.xlsx-MYBL2 DDR ChIPseq Analysis-Gene DDR1
Study: PMC7821388
